Tonsil-L2-DZ G2M CCNBHigh
Homo sapiens, Enrichr library Azimuth 2023

Set type: marker genes of a cell type
Resource: https://azimuth.hubmapconsortium.org/

Genes (9):
AURKAIP1 CAMTA1 CEP104 CLSTN1 GNB1 NADK PIK3CD SLC25A33 SLC2A5
